Set: PMC6966109-Supplementary Data1.xlsx-down regulation-Unnamed 15
Species: Homo sapiens
Database: Enrichr library Rummagene signatures
Study: PMC6966109
Set type: gene sets mined from supplementary tables of open-access papers
Resource: https://rummagene.com/

Labelled down (468):
A1BG, ACKR4, ACOX2, AK8, AKNAD1, ALKBH7, ANAPC11, ANG, ANKRD11, ANKS1B, ANTKMT, ANXA2R, AP2S1, ARF5, ARHGEF39, ARL6IP4, ASGR1, ASPHD1, ASPSCR1, ATP5F1D, ATP5MK, ATP5PD, ATR, AURKAIP1, B3GALT4,
B3GAT2, BAD, BBC3, BBLN, BGLAP, BLVRA, BOLA1, BOLA2, BOLA2B, BOP1, BRMS1, C1QL1, C1QTNF4, CAPN12, CASKIN1, CAVIN3, CBR3, CBX5, CCDC106, CCDC107, CCDC167, CCDC184, CCDC73, CCDC85B, CCR10,
CD320, CD99, CDC26, CDKN1C, CDKN2A, CFD, CFDP1, CHCHD1, CHCHD5, CITED1, CITED4, CLEC11A, CLEC3B, CLTA, CLTB, COMMD1, COMMD4, COMMD6, COP1, COPS9, COPZ2, CORT, COX4I1, COX6A1, COX7A1,
COXFA4L2, CPSF1, CPSF4L, CRABP2, CRIP2, CST3, CTSK, CTU1, CTXN1, CUEDC2, CYP4B1, DAPK3, DBP, DCXR, DDAH2, DDX54, DEXI, DGCR6, DGCR6L, DGUOK, DNLZ, DNPH1, DPCD, DPH7, DPM3,
DRAP1, DTNB, DTNBP1, DTYMK, DYNLT1, DYNLT2B, ECI1, EDF1, EEF1D, EIF4EBP1, ELANE, ELOB, EMC7, ENDOG, ENKD1, EPHA1, ERI3, ERICH2, ETFB, ETV2, EVA1B, EXOSC4, FAM162B, FAM174C, FAM229A,
FBL, FBXL15, FBXO2, FDX2, FGF14, FGFR4, FKBPL, FLT3LG, FNDC5, GADD45GIP1, GALNT16, GAMT, GJC2, GLIPR2, GNB1L, GNG11, GNPTG, GP1BB, GPC3, GPX1, GPX4, GSTO1, GUK1, HABP4, HCFC1R1,
HDDC3, HIGD2A, HIGD2B, HINT2, HSPA8, HSPB1, IFI27, IFI27L1, IFI27L2, IFITM10, IGFBP2, IGFBP6, IL15, INAFM1, INHBB, INKA1, INTS11, ISG15, ISOC2, JOSD2, JTB, KHDC1, KHDC1L, KLHL35, KLHL41,
LAGE3, LAMTOR1, LAMTOR4, LAMTOR5, LBHD1, LRRC75A, LRRN4CL, LSM3, LSM4, MACROD1, MAD1L1, MANF, MCM7, MCRIP1, MDP1, MEA1, METRN, MFAP2, MGAT4B, MGMT, MICOS10-NBL1, MIEN1, MIF, MPG, MPST,
MRPL11, MRPL14, MRPL23, MRPL41, MRPL54, MTLN, MUC5B, MXD3, MYL6B, MZT2A, MZT2B, NAA11, NAPSA, NAT14, NBL1, NCBP2AS2, NDUFA11, NDUFAF8, NDUFB11, NDUFB2, NDUFB6, NDUFB7, NDUFS8, NEDD8, NEFL,
NENF, NFKBIL1, NHLRC4, NKAPL, NMB, NME1-NME2, NME2, NME2P1, NME3, NOP53, NOSIP, NPC2, NPDC1, NPFF, NPW, NRG4, NSMCE1, NTSR1, NUDT1, NUDT7, NUPR1, NVL, NXF1, OPN1SW, OXLD1,
PABPC1, PABPC3, PACSIN3, PCSK1N, PDLIM2, PDPN, PDZD7, PFDN4, PGLS, PHB2, PHLDA2, PHLDA3, PHPT1, PHTF1, PIERCE1, PIEZO1, PITX3, PLAC9, PLEKHO1, PLPPR3, PMF1, PMF1-BGLAP, PMM1, PNKD, POLD4,
POLE4, POLR2I, POMC, POMP, PPP1R14B, PPP1R3F, PRDX5, PRELID1, PRKAR1B, PSMB3, PSMG2, PSPN, PTGDR2, PTMS, PTPRN, PTRH1, PTRHD1, PTTG1, PTTG2, PTTG3P, PUSL1, PXMP2, PYCARD, RAB34, RAB4B,
RABAC1, RAC3, RADIL, RAMP1, RAMP2, RBMX2, RBX1, RCN3, REX1BD, RGCC, RGS10, RNASET2, RPL10A, RPL11, RPL12, RPL13, RPL13A, RPL17, RPL18, RPL18A, RPL21, RPL23A, RPL24, RPL28, RPL29,
RPL3, RPL30, RPL32, RPL34, RPL36, RPL39, RPL4, RPL7, RPL8, RPL9, RPLP2, RPP21, RPP25L, RPS10, RPS11, RPS12, RPS13, RPS14, RPS15, RPS16, RPS19, RPS19BP1, RPS2, RPS20, RPS21,
RPS25, RPS26, RPS26P11, RPS27A, RPS3A, RPS5, RPS7, RPS8, RPS9, RRAD, RRAS, RSPH9, RWDD1, S100A10, S100A13, S100A4, SAA1, SAA2, SAP30, SARNP, SATL1, SCAND1, SDHAF1, SELENOH, SELENOM,
SIVA1, SIX2, SLC5A5, SLIRP, SMCO4, SMDT1, SMIM26, SMIM29, SNRPB, SNRPD2, SOCS1, SPACDR, SREBF1, SSNA1, SSR4, SVBP, TAF10, TAS2R19, TAS2R20, TAS2R30, TAS2R31, TAS2R33, TAS2R36, TAS2R43, TAS2R45,
TAS2R46, TAS2R50, THAP3, THAP4, TIMM13, TIMP1, TMA7, TMA7B, TMEM147, TMEM158, TMEM160, TMEM191B, TMEM191C, TMEM221, TMEM240, TMSB10, TMSB4X, TMUB1, TNFSF12, TNFSF12-TNFSF13, TNNT1, TNNT3, TPGS1, TPM2, TPPP3,
TPT1, TPT1P8, TRADD, TRAPPC5, TRAPPC6A, TRIR, TSPAN10, TSPO, TSR3, TUBA8, TUFM, TXNL4A, TXNRD2, UBA52, UBE2S, UBE3D, UBL5, UBXN1, UBXN6, UCKL1, UCN, UGGT2, UQCR11, USE1, USP50,
VAMP5, VEGFB, VPS28, WDR83OS, WFDC3, WLS, YJU2, ZGLP1, ZNF358, ZNF428, ZNF444, ZNF593, ZNF688, ZNF771, ZNF775, ZNF784, ZNHIT1, ZP1
